interleukin-11 receptor binding (GO:0005142)
Mus musculus, miEAA, GO Annotations indirect mature

microRNAs (10):
- mmu-miR-129-1-3p
- mmu-miR-129-2-3p
- mmu-miR-129-5p
- mmu-miR-1896
- mmu-miR-3064-5p
- mmu-miR-3085-3p
- mmu-miR-3087-3p
- mmu-miR-3110-5p
- mmu-miR-3470b
- mmu-miR-5125
